regulation of lymphocyte activation (GO:0051249)
Homo sapiens, miEAA, GO Annotations indirect mature

microRNAs (1):
- hsa-miR-335-5p
